pore-forming activity
Xenopus tropicalis, Gene Ontology annotations

An activity in which a protein is inserted into the membrane of another cell where it forms transmembrane pores. Pores disrupts the integrity of the cell membrane, resulting in deregulated ion homeostasis, cellular dysfunction, and can result in cell death.

Identifier: GO:0140911
Synonyms: pore forming activity
Parent terms: is a molecular_function
Aspect: molecular function
Evidence codes: IEA electronic annotation

Genes annotated directly (1):
- mmd (monocyte to macrophage differentiation-associated): enables, IEA
